Organism: Bos taurus
Source: Gene Ontology annotations
Aspect: cellular component
Evidence codes: IBA biological aspect of ancestor; IEA electronic annotation

Genes annotated directly (1):
- LCT (lactase): is active in, IBA | located in, IEA

GO term: external side of apical plasma membrane
The leaflet the apical region of the plasma membrane that faces the extracellular side of the cell, including any protein embedded in, attached to, or peripherally associated with it.
Identifier: GO:0098591
Parent terms: is a external side of plasma membrane; part of apical plasma membrane
